myofibroblast contraction
Bos taurus, Gene Ontology annotations

The actin filament-based process in which cytoplasmic actin filaments slide past one another resulting in contraction of a myofibroblast.

Identifier: GO:1990764
Synonyms: MF contraction; MFB contraction
Parent terms: is a actin-mediated cell contraction
Aspect: biological process
Evidence codes: IEA electronic annotation

Genes annotated directly (1):
- EPDR1 (ependymin related 1): involved in, IEA
